Gene list: TG(22:4(7Z,10Z,13Z,16Z)/18:3(6Z,9Z,12Z)/18:3(9Z,12Z,15Z))
Species: Homo sapiens
Database: Harmonizome dataset HMDB Metabolites of Enzymes
Link: http://www.hmdb.ca/metabolites/HMDB54786
Set type: metabolite
Association: protein-metabolite associations by manual literature curation
Measurement: association by literature curation

Genes (34):
APOA1 APOA4 APOA5 APOB APOC3 APOE CD36 CEL CES1 CETP CPT1A CPT1B CPT2 DGAT1 DGAT2 LIPA LIPC LIPE LIPF LIPG LPL MGLL MOGAT1 MOGAT2 MOGAT3
MTTP P4HB PLB1 PNLIP PNLIPRP1 PNLIPRP2 PNPLA3 PNPLA4 SLC27A1
